ANKK1 (ankyrin repeat and kinase domain containing 1)
Homo sapiens, KEA3, PIPs library

Content: binding partners predicted by PIPs

Interacting proteins (13):
WAS GRAP FLT1 ZAP70 LYN KIT PRKCE PDGFRB BLNK JAK2 SYK KLK3 CSF1R
